Organism: Homo sapiens
Source: Enrichr library PFOCR Pathways 2023
Set type: genes read from a pathway figure of a published paper
Resource: https://pfocr.wikipathways.org/

Genes (14):
- TRF
- SMAD6 (SMAD family member 6)
- GRB2 (growth factor receptor bound protein 2)
- SMAD3 (SMAD family member 3)
- RAC1 (Rac family small GTPase 1)
- SMURF2 (SMAD specific E3 ubiquitin protein ligase 2)
- CDC42 (cell division cycle 42)
- TRAF4 (TNF receptor associated factor 4)
- SMAD7 (SMAD family member 7)
- SMURF1 (SMAD specific E3 ubiquitin protein ligase 1)
- STAT3 (signal transducer and activator of transcription 3)
- PAK2 (p21 (RAC1) activated kinase 2)
- TF (transferrin)
- TRAF6 (TNF receptor associated factor 6)

Gene list: PMC7175140 F6
Study: PMC7175140
